# Phenylacetate Metabolism

Organism: Homo sapiens
Source: SMPDB, Enrichment Map gene sets

Genes (3):
- ACSM1 (acyl-CoA synthetase medium chain family member 1)
- ACSM2B (acyl-CoA synthetase medium chain family member 2B)
- GLYAT (glycine-N-acyltransferase)

Identifier: SMP0000126
